Relations of Homo sapiens SEC11A in MSigDB transcription factor motif sets, through Pathway Commons

SEC11A has its expression controlled by ELK1; GABPA; GABPB1; GABPB2; SP1.